PLXNA2 (Homo sapiens): relations recorded in curated interaction databases

PLXNA2 interacts with ADAM21 (IntAct/BioGRID) [PMID 28514442, 33961781]; ADAM30 (IntAct/BioGRID) [PMID 28514442]; ADAM32 (IntAct/BioGRID) [PMID 28514442, 33961781]; ATG16L1 (BioGRID) [PMID 37689310]; BRICD5 (BioGRID) [PMID 33961781]; BTNL3 (BioGRID) [PMID 33961781]; C1QA (BioGRID) [PMID 33961781]; C1orf54 (BioGRID) [PMID 33961781]; CA6 (BioGRID) [PMID 33961781]; CANX (BioGRID) [PMID 35271311]; CCL22 (IntAct/BioGRID) [PMID 28514442, 33961781]; CD1E (IntAct/BioGRID) [PMID 28514442, 33961781]; CEMIP (IntAct/BioGRID) [PMID 12421765]; CIB1 (HPRD) [PMID 12421765]; CLEC12B (BioGRID) [PMID 33961781]; CLEC4A (BioGRID) [PMID 33961781]; CRLF2 (BioGRID) [PMID 33961781]; CSK (IntAct) [PMID 12372285]; CST9L (BioGRID) [PMID 33961781]; DEFA1 (IntAct/BioGRID) [PMID 28514442, 33961781]; DEFA1B (IntAct/BioGRID) [PMID 28514442, 33961781]; DEFA5 (IntAct/BioGRID) [PMID 28514442, 33961781]; DEFB109B (BioGRID) [PMID 33961781]; DEFB135 (BioGRID) [PMID 33961781]; DEFB136 (BioGRID) [PMID 33961781].
PLXNA2 interacts with DHX37 (IntAct/HPRD) [PMID 12421765, 14681467]; EDDM3A (BioGRID) [PMID 33961781]; EDDM3B (BioGRID) [PMID 33961781]; FAM234A (BioGRID) [PMID 33961781]; FBXO2 (BioGRID) [PMID 33961781]; FNBP4 (IntAct/BioGRID/HPRD) [PMID 12421765]; GALNT10 (BioGRID) [PMID 33961781]; GALNT6 (IntAct/BioGRID) [PMID 28514442]; GPHA2 (IntAct/BioGRID) [PMID 26186194, 28514442, 33961781]; GPIHBP1 (BioGRID) [PMID 33961781]; GPM6A (BioGRID) [PMID 33961781]; HACE1 (IntAct/HPRD) [PMID 12421765, 14681467]; HFE (BioGRID) [PMID 33961781]; HLA-DQA1 (BioGRID) [PMID 33961781]; HRAS (BioGRID) [PMID 30639242]; HYOU1 (BioGRID) [PMID 33961781]; IFT80 (BioGRID/HPRD) [PMID 12421765]; IGFL3 (BioGRID) [PMID 33961781]; INSL5 (IntAct/BioGRID) [PMID 28514442, 33961781]; KIR3DL2 (IntAct/BioGRID) [PMID 28514442, 33961781]; KLRC1 (BioGRID) [PMID 33961781]; KRAS (BioGRID) [PMID 34079125]; LACRT (IntAct/BioGRID) [PMID 28514442, 33961781]; LGALS1 (BioGRID) [PMID 33961781]; LLCFC1 (BioGRID) [PMID 33961781].
PLXNA2 interacts with LYPD2 (BioGRID) [PMID 33961781]; LYZL6 (BioGRID) [PMID 33961781]; MFAP4 (BioGRID) [PMID 33961781]; MPPE1 (IntAct/BioGRID) [PMID 28514442, 33961781]; NDP (BioGRID) [PMID 33961781]; NRP1 (IntAct/DIP) [PMID 19243221]; NUFIP1 (IntAct/BioGRID) [PMID 26186194, 28514442]; OS9 (IntAct/BioGRID) [PMID 28514442, 33961781]; PATE1 (BioGRID) [PMID 33961781]; PCDHB1 (BioGRID) [PMID 33961781]; PDCD6IP (IntAct) [PMID 12421765]; PPIC (BioGRID) [PMID 33961781]; PSCA (BioGRID) [PMID 33961781]; PTPRK (IntAct/BioGRID) [PMID 26186194, 28514442, 33961781]; RETNLB (BioGRID) [PMID 33961781]; RLN1 (BioGRID) [PMID 33961781]; RYK (BioGRID) [PMID 33961781]; SCGB1D1 (IntAct/BioGRID) [PMID 28514442, 33961781]; SLAMF1 (IntAct/BioGRID) [PMID 28514442]; SPINK4 (IntAct/BioGRID) [PMID 28514442, 33961781]; ST14 (BioGRID) [PMID 33961781]; ST8SIA4 (IntAct/BioGRID) [PMID 28514442, 33961781]; SUSD4 (IntAct/BioGRID) [PMID 26186194, 28514442, 33961781]; TAFA4 (IntAct/BioGRID) [PMID 28514442, 33961781]; TAFAZZIN (IntAct/BioGRID) [PMID 26186194, 28514442, 33961781].
PLXNA2 interacts with TCTN2 (IntAct/BioGRID) [PMID 28514442, 33961781]; TMEM30B (IntAct/BioGRID) [PMID 28514442, 33961781]; TMPRSS2 (BioGRID) [PMID 34709727]; TMPRSS4 (BioGRID) [PMID 34709727]; TNF (IntAct/BioGRID) [PMID 26186194, 28514442, 33961781]; TRIM25 (BioGRID) [PMID 29117863]; UBAP2L (IntAct/BioGRID/HPRD) [PMID 12421765]; VIRMA (BioGRID) [PMID 29507755]; WFDC11 (BioGRID) [PMID 33961781]; XAB2 (BioGRID) [PMID 26344197].
PLXNA2 is in a complex with FARP2 (CORUM) [PMID 16286926]; NRP1 (CORUM) [PMID 16286926]; RANBP9 (CORUM) [PMID 16672672].